GO term: cellular response to vasopressin
Species: Canis lupus familiaris
Database: Gene Ontology annotations
Description: Any process that results in a change in state or activity of a cell (in terms of movement, secretion, enzyme production, gene expression, etc.) as a result of a vasopressin stimulus.
Identifier: GO:1904117
Parent terms: is a cellular response to peptide hormone stimulus; is a response to vasopressin
Aspect: biological process
Evidence codes: ISS sequence or structural similarity

Genes annotated directly (1):
- ADCY6 (adenylate cyclase 6): involved in, ISS
